# thymine transport (GO:0035364)

Organism: Homo sapiens
Source: miEAA, GO Annotations indirect mature

microRNAs (34):
hsa-miR-1251-3p, hsa-miR-1321, hsa-miR-185-5p, hsa-miR-2467-3p, hsa-miR-29a-3p, hsa-miR-29b-3p, hsa-miR-29c-3p, hsa-miR-3065-3p, hsa-miR-3150b-3p, hsa-miR-3688-3p, hsa-miR-4270, hsa-miR-4281, hsa-miR-4306, hsa-miR-4441, hsa-miR-4449, hsa-miR-4450, hsa-miR-4481, hsa-miR-4644, hsa-miR-4693-3p, hsa-miR-4739, hsa-miR-4745-5p, hsa-miR-4756-5p, hsa-miR-4773, hsa-miR-4784, hsa-miR-503-3p,
hsa-miR-6077, hsa-miR-6754-5p, hsa-miR-6758-5p, hsa-miR-6856-5p, hsa-miR-6857-5p, hsa-miR-7-5p, hsa-miR-7106-5p, hsa-miR-765, hsa-miR-93-5p
